Organism: Homo sapiens
Source: Probes & Drugs

Targets (13):
- GSK3B (glycogen synthase kinase 3 beta): biochemical pActivity 4.82
- GSK3A (glycogen synthase kinase 3 alpha): biochemical pActivity 4.82
- CLK4 (CDC like kinase 4): biochemical pActivity 6.4; cellular pActivity 6.4
- CLK2 (CDC like kinase 2): biochemical pActivity 5.82; cellular pActivity 5.51
- GSK3-BETA: biochemical pActivity 5.42
- DYRK1B (dual specificity tyrosine phosphorylation regulated kinase 1B): biochemical pActivity 5.6
- DYRK1A (dual specificity tyrosine phosphorylation regulated kinase 1A): biochemical pActivity 6.22; cellular pActivity 5.81
- DYRK3 (dual specificity tyrosine phosphorylation regulated kinase 3): biochemical pActivity 5.85; cellular pActivity 5.31
- LTB4R (leukotriene B4 receptor): cellular pActivity 4.0
- CLK1 (CDC like kinase 1): biochemical pActivity 6.81; cellular pActivity 6.19
- DYRK2 (dual specificity tyrosine phosphorylation regulated kinase 2): biochemical pActivity 5.76; cellular pActivity 5.56
- CLK3 (CDC like kinase 3): biochemical pActivity 5.22
- DYRK4 (dual specificity tyrosine phosphorylation regulated kinase 4): biochemical pActivity 5.2; cellular pActivity 5.2

Compound: LEUCETTAMINE B
